# AsPC-1

Organism: Homo sapiens
Source: Enrichr library DepMap WG CRISPR Screens Sanger CellLines 2019
Set type: genes whose CRISPR knockout reduces the fitness of a cancer cell line
Resource: https://depmap.org/

Genes (263):
ACLY, ACO2, ACTB, ACTR1A, ACTR3C, ADAM21, ANGPTL3, AQP12B, ARHGEF5, ARL10, ARPC3, ATMIN, ATP5MF, BCAP29, BDP1, BUD13, CAB39, CARM1, CCDC174, CCDC178, CCDC43, CDCA5, CDK4, CENPT, CENPU,
CEPT1, CES1, CFAP96, CFHR3, CIT, CMTR1, CNOT1, CNOT2, COL1A2, COP1, CORT, COXFA4, CPSF4, CRYGD, CTAG1B, CTPS1, CYFIP1, DCTN4, DDX11, DDX3X, DEFB106B, DEFB114, DEFB125, DMRTC1, DNMT1,
DOCK5, DROSHA, DSG2, DYNLL1, EAPP, EFR3A, EGFR, EIF2B1, EIF4G1, EIF4H, EP400, F8A3, FERMT1, FNTB, FURIN, FZD5, GFPT1, GID8, GMNN, GNG11, GSTA2, GTF2IRD2, GTF2IRD2B, GYPE, H2AB3,
H2BC5, H3-3B, H3C1, HIKESHI, HIRA, HMGN5, HNF1A, HNF4A, HSP90B1, HSPE1-MOB4, HUWE1, ID1, IFNA13, IFNL2, IFNW1, IGF1R, IMPDH2, ING3, IRF2BP2, IRS2, ISCA1, ITGB5, KANSL1, KAT5, KIF14,
KLF3, KLF5, KLRF2, KRAS, KRT8, KRT81, KRTAP4-8, KRTAP9-2, KRTAP9-6, LGALS9, LIMS1, LIMS4, MAD2L1BP, MAEA, MAGED4, MBTPS2, MED1, MED12, MED23, MED24, MED8, MESD, METAP2, MLST8, MRGBP,
MROH6, MRPL50, MT1B, MTHFD1, MUC20, MYRF, NAA30, NAMPT, NASP, NDE1, NDUFS5, NFYB, NOTCH2NLA, NXF1, NXF2, OCM, OSTC, PDCD2, PDS5A, PELO, PFDN1, PFN1, PIGH, PIGK, PIK3CA,
PKN2, PNMA6A, PON3, PPA2, PPARG, PPIL1, PPP1CA, PPP3R1, PPP6R3, PRDX3, PRP4K, PSMC5, PSMD8, PTP4A1, RAB10, RANBP2, RAP1A, RFC1, RFPL4A, RHOA, RHOXF2, RHOXF2B, RICTOR, RNASEK, RNF103-CHMP3,
RNF4, RPAIN, RRAGA, RRAGC, RTEL1, SART1, SCLT1, SCYL1, SDHB, SDHD, SFSWAP, SHOC2, SINHCAF, SKA3, SKAP2, SLC1A5, SLC20A1, SLC35A3, SLC35E2A, SLC38A2, SLC4A7, SLC7A5, SMAGP, SNAPIN, SNRNP48,
SPIN2A, SRSF6, SUPT4H1, SUZ12, TAF13, TAF1D, TBCC, TBP, TCEAL7, TCF7L2, TEAD1, TFAP4, TIPARP, TMEM167A, TMEM258, TMSB4Y, TNPO1, TPSAB1, TRIM48, TRPM7, TTC7A, TTF1, TUBB4B, TYMS, UAP1,
UBA6, UBE2H, UMPS, UROD, USP12, USP36, UXS1, VCX2, VHL, VPS16, VPS26A, VPS33A, VPS50, WAC, WAPL, WASL, WDR26, WDR46, WDR7, WFDC9, WNK1, WNT7B, XCL1, XRN1, YPEL5,
YWHAE, YWHAZ, ZC3H13, ZC3H4, ZNF148, ZNF273, ZNF285, ZNF479, ZNF486, ZNF559, ZNF593, ZNF69, ZNF83
